Organism: Mus musculus
Source: TransmiR v3, literature

Repressed microRNAs (1):
- mmu-mir-134: PMID 20622856

Transcription factor: Sirt1 (sirtuin 1)
